Organism: Mus musculus
Source: miEAA, GO Annotations indirect mature

microRNAs (32):
mmu-miR-106a-5p mmu-miR-106b-5p mmu-miR-1264-3p mmu-miR-149-5p mmu-miR-15a-5p mmu-miR-17-5p mmu-miR-1897-5p mmu-miR-20a-5p mmu-miR-20b-5p mmu-miR-24-3p mmu-miR-25-3p mmu-miR-26a-5p mmu-miR-297a-5p mmu-miR-324-3p mmu-miR-329-3p mmu-miR-362-3p mmu-miR-381-3p mmu-miR-3969 mmu-miR-425-5p mmu-miR-466d-5p mmu-miR-466i-5p mmu-miR-466k mmu-miR-466l-5p mmu-miR-466q mmu-miR-5101
mmu-miR-5126 mmu-miR-539-3p mmu-miR-541-5p mmu-miR-669f-3p mmu-miR-7b-5p mmu-miR-9-5p mmu-miR-93-5p

microRNA set: regulation of potassium ion transmembrane transporter activity (GO:1901016)
